# positive regulation of intracellular transport (GO:0032388)

Organism: Homo sapiens
Source: miEAA, GO Annotations indirect mature

microRNAs (31):
hsa-let-7b-5p, hsa-miR-1208, hsa-miR-122-5p, hsa-miR-1252-5p, hsa-miR-149-5p, hsa-miR-1911-3p, hsa-miR-1972, hsa-miR-211-3p, hsa-miR-221-3p, hsa-miR-335-5p, hsa-miR-382-5p, hsa-miR-409-5p, hsa-miR-4466, hsa-miR-455-3p, hsa-miR-4767, hsa-miR-485-5p, hsa-miR-539-5p, hsa-miR-544a, hsa-miR-615-3p, hsa-miR-6721-5p, hsa-miR-675-5p, hsa-miR-6753-5p, hsa-miR-6760-3p, hsa-miR-6816-3p, hsa-miR-7112-3p,
hsa-miR-7112-5p, hsa-miR-7113-5p, hsa-miR-769-5p, hsa-miR-877-3p, hsa-miR-92a-3p, hsa-miR-96-5p
